Disease: lymphedema-distichiasis syndrome
Species: Xenopus tropicalis
Database: Alliance of Genome Resources disease annotations
Description: A syndrome characterized by lymphedema of the limbs and double rows of eyelashes that has material basis in heterozygous mutation in the FOXC2 gene on chromosome 16q24.1.
Identifier: DOID:0111509
Synonyms: hereditary lymphedema-distichiasis syndrome; LPHDST; lymphedema with distichiasis
Parent terms: is a autosomal dominant disease; is a syndrome; is a lymphedema
Evidence codes: IEA electronic annotation

Associated genes (1):
- foxc2 (forkhead box C2): implicated via orthology, IEA based on FOXC2 (Hsa)
